microRNA set: FAM155B
Species: Homo sapiens
Database: miEAA, NPInter mature

microRNAs (1):
hsa-miR-16-1-3p
